Disease: APOLIPOPROTEIN A-II DEFICIENCY
Species: Rattus norvegicus
Database: Rat Genome Database disease ontology annotations
Identifier: DOID:9006700
Parent terms: is a lipid metabolism disorder
Evidence codes: ISO sequence orthology

Genes annotated directly (1):
- Apoa2 (apolipoprotein A2): ISO from ClinVar
